response to gamma radiation
Drosophila melanogaster, Gene Ontology annotations

Any process that results in a change in state or activity of a cell or an organism (in terms of movement, secretion, enzyme production, gene expression, etc.) as a result of a gamma radiation stimulus. Gamma radiation is a form of electromagnetic radiation (EMR) or light emission of a specific frequency produced from sub-atomic particle interaction, such as electron-positron annihilation and radioactive decay. Gamma rays are generally characterized as EMR having the highest frequency and energy, and also the shortest wavelength, within the electromagnetic radiation spectrum.

Identifier: GO:0010332
Parent terms: is a response to ionizing radiation
Child terms with annotated genes: cellular response to gamma radiation (13)
Aspect: biological process
Evidence codes: IDA direct assay; IMP mutant phenotype

Genes annotated directly (2):
- Caf1-180 (Chromatin assembly factor 1, p180 subunit): involved in, IMP PMID:17916346
- Dark (Death-associated APAF1-related killer): involved in, IDA PMID:16533943

Further genes annotated to more specific terms (13):
- fbl (fumble)
- Ku80 (Ku80)
- rpr (reaper)
- E2f1 (E2F transcription factor 1)
- Utx (Utx histone demethylase)
- tefu (telomere fusion)
- Chrac-14 (Chromatin accessibility complex 14kD protein)
- Tctp (Translationally controlled tumor protein)
- lok (loki)
- hid (head involution defective)
- Ilp8 (Insulin-like peptide 8)
- p53 (p53)
- mir-11 (mir-11 stem loop)
